GO term: negative regulation of glycogen biosynthetic process
Species: Drosophila melanogaster
Database: Gene Ontology annotations
Description: Any process that stops, prevents, or reduces the frequency, rate or extent of the chemical reactions and pathways resulting in the formation of glycogen.
Identifier: GO:0045719
Synonyms: down regulation of glycogen biosynthetic process; down-regulation of glycogen biosynthetic process; downregulation of glycogen biosynthetic process; negative regulation of glycogen anabolism; negative regulation of glycogen biosynthesis; negative regulation of glycogen formation
Parent terms: is a regulation of glycogen biosynthetic process; is a negative regulation of macromolecule biosynthetic process; is a negative regulation of glycogen metabolic process
Regulates: negatively regulates glycogen biosynthetic process
Aspect: biological process
Evidence codes: IBA biological aspect of ancestor

Genes annotated directly (1):
- Pask (PAS kinase): involved in, IBA
